NONHSAG049854
Homo sapiens, miEAA, NPInter mature

microRNAs (44):
hsa-miR-874-3p, hsa-miR-3139, hsa-miR-106a-3p, hsa-miR-10b-3p, hsa-miR-373-3p, hsa-miR-520e-3p, hsa-miR-494-3p, hsa-miR-519d-3p, hsa-miR-4644, hsa-miR-196b-3p, hsa-miR-520a-5p, hsa-miR-425-5p, hsa-miR-10a-3p, hsa-miR-520d-5p, hsa-miR-489-3p, hsa-miR-3681-3p, hsa-miR-146a-3p, hsa-miR-379-3p, hsa-miR-223-3p, hsa-miR-302b-3p, hsa-miR-526b-3p, hsa-miR-146b-5p, hsa-miR-5590-3p, hsa-miR-106b-3p, hsa-miR-7-2-3p,
hsa-miR-708-3p, hsa-miR-486-3p, hsa-miR-372-3p, hsa-miR-520c-3p, hsa-miR-27b-3p, hsa-miR-20b-3p, hsa-miR-302e, hsa-miR-520f-3p, hsa-miR-302d-3p, hsa-miR-216a-3p, hsa-miR-520b-3p, hsa-miR-142-3p, hsa-miR-144-3p, hsa-miR-93-3p, hsa-miR-212-5p, hsa-miR-493-5p, hsa-miR-4735-5p, hsa-miR-302a-3p, hsa-miR-132-3p
